# histidine ammonia-lyase activity

Organism: Caenorhabditis elegans
Source: Gene Ontology annotations
Aspect: molecular function
Evidence codes: IBA biological aspect of ancestor; IEA electronic annotation

Catalysis of the reaction: L-histidine = trans-urocanate + NH4+.

Genes annotated directly (1):
- haly-1 (Histidine ammonia-lyase): enables, IEA; IBA

Identifier: GO:0004397
Parent terms: is a ammonia-lyase activity
